negative regulation of ATPase activity (GO:0032780)
Drosophila melanogaster, FlyEnrichr library GO Biological Process GeneRIF Predicted zscore

Set type: genes predicted for the term from their co-expression with genes already linked to it

Genes (39):
arm, BRWD3, BubR1, Cap-D2, Chro, cnk, cos, drosha, egg, emb, enok, Ge-1, gig, hop, hyd, hyx, Ino80, Klp61F, Mgtor, nito, Nup153, Nup154, Nup358, pav, pcm,
pds5, Polr2A, polybromo, pzg, snama, Spc105R, Spt6, sti, Su(z)12, Sym, Top2, trr, woc, XNP
